# PMC9068765-41467 2022 29960 MOESM11 ESM.xlsx-Overall Phospho Up substrates-Substrate Gene

Organism: Homo sapiens
Source: Enrichr library Rummagene signatures
Set type: gene sets mined from supplementary tables of open-access papers
Resource: https://rummagene.com/

Labelled up (22):
- CDC20 (cell division cycle 20)
- CDKN1A (cyclin dependent kinase inhibitor 1A)
- CHAF1B (chromatin assembly factor 1 subunit B)
- COIL (coilin)
- HMGA1 (high mobility group AT-hook 1)
- HSP90B1 (heat shock protein 90 beta family member 1)
- HSP90B2P (heat shock protein 90 beta family member 2, pseudogene)
- INCENP (inner centromere protein)
- LMNA (lamin A/C)
- MAP1B (microtubule associated protein 1B)
- MAP2 (microtubule associated protein 2)
- MAP4 (microtubule associated protein 4)
- MCM2 (minichromosome maintenance complex component 2)
- MDC1 (mediator of DNA damage checkpoint 1)
- NES (nestin)
- NUCLEOLIN (nucleolin multifunctional protein)
- RACGAP1 (Rac GTPase activating protein 1)
- RB1 (RB transcriptional corepressor 1)
- STX4 (syntaxin 4)
- SUB1 (SUB1 regulator of transcription)
- TOP2A (DNA topoisomerase II alpha)
- TPX2 (TPX2 microtubule nucleation factor)

Study: PMC9068765
